# distal muscle weakness

Organism: Homo sapiens
Source: Harmonizome dataset HPO Gene-Disease Associations
Set type: phenotype
Association: gene-phenotype associations by mapping disease genes to disease phenotypes
Measurement: association by data aggregation

Reduced strength of the musculature of the distal extremities. (Human Phenotype Ontology, HP_0002460)

Genes (77):
AARS1 ACTA1 ANG ANO5 ATP7A BIN1 BSCL2 C19orf12 COL6A1 COL6A2 COL6A3 CRYAB DCAF8 DCTN1 DES DNM2 DYNC1H1 DYSF EGR2 FGD4 FIG4 FLVCR1 GAN GARS1 GDAP1
GJB1 GNE GRIA3 HK1 HSPB1 HSPB3 HSPB8 IGHMBP2 INF2 KIF1B LDB3 LITAF LMNA LRSAM1 MATR3 MED25 MFN2 MPV17 MPZ MTMR2 MYH7 MYOT NAGA NDRG1 NEB
NEFL PABPN1 PLEKHG5 PMP22 PNPLA6 POLG PRPS1 PRX RAB7A REEP1 SACS SBF2 SETX SH3TC2 SLC5A7 SOX10 SPTLC1 SPTLC2 TCAP TIA1 TNPO3 TPM3 TRPV4 TTN TYMP
VAPB YARS1

Link: http://compbio.charite.de/hpoweb/showterm?id=HP:0002460
